GO term: regulation of glucosylceramide catabolic process
Species: Rattus norvegicus
Database: Gene Ontology annotations
Description: Any process that modulates the frequency, rate or extent of glucosylceramide catabolic process.
Identifier: GO:2000752
Synonyms: regulation of glucosylceramide breakdown; regulation of glucosylceramide catabolism; regulation of glucosylceramide degradation
Parent terms: is a regulation of lipid catabolic process
Regulates: regulates glucosylceramide catabolic process
Child terms with annotated genes: positive regulation of glucosylceramide catabolic process (1)
Aspect: biological process
Evidence codes: ISO sequence orthology

Genes annotated directly (3):
- Mir127 (microRNA 127): acts upstream of, ISO
- Mir16-2 (microRNA 16-2): acts upstream of or within, ISO
- Mir195 (microRNA 195): acts upstream of or within, ISO

Further genes annotated to more specific terms (1):
Prkcd
